Curated Gene Ontology annotations of one organism
Evidence codes: IDA direct assay; ISS sequence or structural similarity

T=147 icosahedral capsid (cellular component, GO:0039627)
- MCP (Major capsid protein): located in, IDA PMID:19027752

cysteine-type deubiquitinase activity (molecular function, GO:0004843)
- IIV6-232R (Putative ubiquitin thioesterase 232R): enables, ISS

Organism: Invertebrate iridescent virus 6
